# ZKSCAN1 (zinc finger with KRAB and SCAN domains 1)

Organism: Homo sapiens
Source: ChEA3 tissue library, colon
Content: genes co-expressed with the factor in samples of this tissue

Co-expressed genes (300):
ARFGEF2, AFDN, ARFGEF3, PATJ, ATP7B, ROCK2, DSP, CASK, SPG11, ARFGEF1, SERINC5, PPARA, UBN2, PGAP1, GOLGA4, BLTP1, PLCH1, KDM7A, ARHGEF12, MSH3, TTC3, SYNE2, VPS13D, PANK3, ZFP62,
BIRC6, FRYL, BRWD3, RALGAPA2, ZNF514, DLG1, EXPH5, CNOT1, XIAP, AKAP9, RALGAPA1, TBL1XR1, KTN1, USP54, SPTBN1, FNBP1L, TRIP11, PLCE1, CHD9, PPIP5K1, ZNF33A, EXOC4, GCC2, LRP6, RALGAPB,
TRIM2, STRN, LTN1, VPS8, NRIP1, TASOR, VPS54, KDM5A, PFKFB2, DGKH, SHROOM3, SACK1F, SYNJ2, LCOR, ANKHD1, ZNF252P, RAPGEF5, NDUFS1, DMXL1, MLH3, RPS6KA3, ZNF440, CHD7, TCF20, SNX30,
CMTM4, PTPN3, VPS13C, SYTL2, ZNF623, MYO5B, GFPT1, SNX13, CCDC186, PDZD8, UGT8, KMT2C, SUDS3, HECTD1, TMEM168, VWA8, UTP14C, SMC5, FARP2, CEP350, SCAF11, ASH1L, MAGI3, RAD50, DDI2,
GK5, ZC3H11A, KIF1B, DIAPH2, ZBTB38, NCOR1, EHF, ATP10B, HOOK1, SMG1, NSD3, UBR2, ECPAS, TLN2, KIAA0232, NBR1, SEMA5A, PTBP3, CTB-78O21.1, LNX2, ARHGAP5, CDK13, REV1, NIPBL, KLHDC10,
SEPSECS, DOCK1, LNPK, AC026348.1, PHF3, ZNF587, ZNF33B, RANBP2, DMXL2, GOLGB1, SACK1B, RAB11FIP1, SP1, FHIP1A, PRELID2, CLMN, SECISBP2, MLEC, CPD, PWWP2A, NBAS, ATP11B, DICER1, RAB22A, DNAJC13,
UBE3A, VSIG10, ATP8A1, HERC2, PRKAR2A, PHKB, DYNC1H1, GOLGA3, MECOM, USP24, SPTLC2, BOD1L1, PLEKHH1, PBRM1, FBXO34, RAB3GAP2, SLC38A1, TARBP1, BIVM-ERCC5, TRIO, EML4, CRYBG1, KRIT1, THOC2, NF1,
LMBRD2, USF3, SETD2, MAN2A1, ZSCAN29, ATP8B1, GPBP1L1, TM9SF3, MFN1, HEATR5B, PAWR, MAPKAPK5, CFTR, SIPA1L2, PLA2R1, CD46, PRR14L, TMEM181, RSBN1, DENND11, CCND2, ZNF780B, UBR1, MACC1, RP1-315G1.1,
FAN1, GATAD1, FKTN, TRPM7, BAZ2B, ZMYM2, YBX1P7, PTPRD, PPM1A, SYNJ2BP, HERC1, ZBTB41, MYB, PSD3, HECTD4, MGA, RC3H1, PRLR, ARHGAP35, ZNF460, STRBP, MED13, MYO9A, TOGARAM1, ERBIN,
ZNF462, USP9X, SLC30A9, BDP1, POGLUT2P1, APAF1, BRD10, UBR4, KIAA1671, INO80D, AFTPH, ACAP2, DSG2, VPS41, OCLN, DENND4C, SOS2, PCM1, PTPRK, RREB1, ZNF443, MAP3K2, CCSER1, IRF2BP2, SLC35A3,
BRWD1, LMTK2, SPICE1, MYO6, ATF7IP, NAPEPLD, PPP1R9A, KIF13A, TRIP12, SLC12A2, KIF5B, RAB11FIP4, RAPGEF2, SPRED1, NBEAL1, CDK19, DOCK5, COG5, BPTF, CD2AP, SLC30A1, KLHL36, LY75-CD302, IBTK, RASA1,
MIB1, AGGF1, ZDHHC23, RP11-225N10.3, FMN1, AKAP11, NEBL, PIK3C2A, FZD5, TRAPPC11, ARHGAP32, TBC1D12, SLK, KDM5B, ZNF12, ZSCAN12, EEA1, ZYG11B, ERLIN2, SORL1, CDC42EP3P1, TRIM24, DOP1B, KDM4C, MARVELD2
